Organism: Homo sapiens
Source: miEAA, miRWalk Organs mature

microRNAs (2):
hsa-miR-328-3p, hsa-miR-328-5p

microRNA set: Portal Vein
